Gene list: GOBP_NEUROEPITHELIAL_CELL_DIFFERENTIATION
Species: Homo sapiens
Database: MSigDB 2026.2.Hs, GO biological process
Description: neuroepithelial cell differentiation
Exact source: GO:0060563

Members (25):
ARX, BCCIP, BMP2, BMP4, CEBPB, CTNNB1, DLX3, DSPP, FGF8, INSM1, IPO7, LEF1, MAP1B, MSX1, NFE2L1, PAX4, RFX6, RPTOR, SERPINE1, SMAD2, SOX11, SOX4, TGFB1, TUBB, WNT11
